H3K9me3 Brain Substantia Nigra
Homo sapiens, Enrichr library Epigenomics Roadmap HM ChIP-seq

Set type: genes marked by a histone modification in a cell type, from ChIP-seq
Resource: http://www.roadmapepigenomics.org/

Genes (93):
PCDHB2 SDR42E1 S100A7 CTAGE4 CNBD1 OR4M2 ZNF595 S100A7A ZNF419 OR2AT4 CTAGE8 MIR105-2 PLCZ1 OR1F2P ABCC12 OR4K1 KRTAP10-2 RIMBP2 CDR1 PRB2 CLCA4 KRTAP10-4 PRH2 CWH43 CDC27
DEFB115 S100A7P3 OR1L8 KRTAP10-12 IL36B KRTAP10-11 KRTAP10-6 ARHGAP39 TARM1 ZNF708 DCAF4L1 MIA2 KRTAP10-9 ZNF726 CTAGE15 OR1F1 DCAF4L2 DCAF4 KRTAP10-1 ZNF880 SLFN12L OR4M2B PRB4 KRTAP10-8 ZNF90
CAPZA3 CTAGE6 KRTAP12-3 ZNF490 HOXB6 OR10H4 NAT1 KRTAP10-5 ZNF718 SLFN12 AKR1D1 KRTAP10-10 PRB3 KRTAP12-2 OR13A1 KRTAP7-1 PRB1 MIR802 ZNF728 PCDHGB4 XCR1 DIO3 ZNF117 KLF14 BPIFA2
SPACA7 PCDHA13 OR4M1 ZNF732 PRH1 PCDHA10 CTAGE1 ZPBP2 RDH16 NAT2 KRTAP10-3 ZNF773 RANBP17 ADAM20 CTAGE9 ZNF716 OR10H3 MIR105-1
